Disease: Exudative vitreoretinopathy 1
Species: Homo sapiens
Database: DisGeNET, all sources
UMLS: C1851402
Class: Disease or Syndrome

Score 0.3 or more (4):
- FZD4 (frizzled class receptor 4)
- LRP5 (LDL receptor related protein 5)
- CTNNB1 (catenin beta 1)
- ZNF408 (zinc finger protein 408)

Score 0.1 to 0.3 (2):
TSPAN12, PRSS23
